Organism: Rattus norvegicus
Source: Enrichr library MoTrPAC 2023
Set type: genes responding to endurance training in rat tissues
Resource: https://motrpac-data.org/

Up-regulated or higher (5):
Tnks2, Arhgap36, Rnf113a1, Gga2, AABR07027925.2

Gene set: T52-Hippocampus Female 4W
